mitotic spindle astral microtubule
Candidozyma auris, Gene Ontology annotations

Any of the mitotic spindle microtubules that radiate in all directions from the spindle poles and are thought to contribute to the forces that separate the poles and position them in relation to the rest of the cell.

Identifier: GO:0061673
Parent terms: is a astral microtubule; part of mitotic spindle
Child terms with annotated genes: mitotic spindle astral microtubule end (1)
Aspect: cellular component
Evidence codes: IEA electronic annotation

Genes annotated directly (2):
- B9J08_003387: located in, IEA
- B9J08_004970: located in, IEA

Further genes annotated to more specific terms (1):
- B9J08_000970
